# positive regulation of endothelial cell-matrix adhesion

Organism: Canis lupus familiaris
Source: Gene Ontology annotations
Aspect: biological process
Evidence codes: IEA electronic annotation

Any process that activates or increases the frequency, rate or extent of endothelial cell-matrix adhesion.

Genes annotated directly (1):
- PLPP3 (phospholipid phosphatase 3): involved in, IEA

Identifier: GO:1904906
Synonyms: up regulation of endothelial cell-matrix adhesion; up-regulation of endothelial cell-matrix adhesion; upregulation of endothelial cell-matrix adhesion
Parent terms: is a positive regulation of cell-matrix adhesion; is a regulation of endothelial cell-matrix adhesion
Regulates: positively regulates endothelial cell-matrix adhesion
